Organism: Mus musculus
Source: Enrichr library TargetScan microRNA 2017
Set type: predicted targets of a microRNA
Resource: http://www.targetscan.org/

Genes (1658):
2510039O18Rik 2900026A02Rik 6430548M08Rik A1cf Aagab Aak1 Aars2 Abat Abca13 Abca2 Abcb10 Abcc1 Abcc5 Abcg2 Abcg4 Abhd14b Abl2 Abtb3 Acaca Acap3 Acbd3 Acsbg2 Actc1 Actr8 Acvr1c
Acvr2b Acvrl1 Adad2 Adamts17 Adamts18 Adamts6 Adamts9 Adamtsl2 Adap1 Adat2 Adcy1 Adcy9 Adgrf5 Adgrg2 Adgrl1 Adora1 Adora2a Afdn Aff1 Aff4 Aga Agap2 Agk Ago4 Agps
Ahnak Ak2 Ak4 Akap12 Akt3 Aldh1a2 Aldh3b1 Aldh4a1 Alkbh5 Alpk3 Als2 Amdhd2 Amotl1 Amotl2 Ank3 Ankrd1 Ankrd11 Ankrd13a Ankrd34a Ankrd34b Ankrd46 Ankrd52 Anks1 Anks3 Ano6
Antxr1 Antxr2 Anxa13 Ap2a2 Ap3d1 Ap3m1 Aph1a Apln Apoa5 Aqp4 Aqp5 Aqp7 Arel1 Arf1 Arf3 Arfgef2 Arfip2 Arhgap19 Arhgap26 Arhgap32 Arhgap6 Arhgef17 Arid1b Ark2c Arl3
Arl6ip1 Armc10 Arnt2 Arrb1 Arsb Asic1 Asprv1 Astn2 Atat1 Atf7 Atg2b Atg4b Atp13a1 Atp2b3 Atp6v0a2 Atp6v1g2 Atp7a Atp8a1 Atxn1 Atxn1l Atxn7l1 Atxn7l3b Aunip AW554918 B3galnt2
B3galt5 B3glct B3gnt5 B4galt4 Bach2 Bag2 Bahd1 Bcl2 Bcl6 Bclaf1 Bcorl1 Bcr Bend4 Birc3 Blcap Bloc1s2 Bltp3a Bmpr2 Bnipl Bod1 Bok Brca1 Brd1 Brk1 Brms1 Brms1l
Brwd1 Bsn Btg1 Btg2 C10ORF105 C10ORF55 C10ORF62 C10ORF82 C11ORF58 C11ORF87 C11ORF96 C15ORF41 C15ORF52 C16ORF58 C16ORF87 C16ORF92 C17ORF107 C17ORF80 C18ORF32 C1ORF21 C1ORF216 C2 C20ORF203 C21ORF91 C22ORF46
C2ORF68 C2ORF71 C2ORF72 C2ORF73 C3ORF18 C3ORF22 C3ORF70 C4ORF19 C5ORF51 C5ORF63 C6ORF203 C6ORF47 C6ORF89 C7ORF43 C9ORF116 C9ORF16 Ca12 Cab39 Cacna1c Cacna1e Cacna1g Cacnb1 Cacng2 Cadm3 Calm1
Calm3 Calml4 Caln1 Camk1g Camk2a Camkk1 Camkv Camsap1 Camta2 Cant1 Cap2 CASC10 Cast Casz1 Cav3 Cbfa2t2 Cbx5 Cbx7 Ccdc120 Ccdc149 Ccdc174 Ccdc25 Ccdc3 Ccdc33 Ccdc50
Ccdc6 Ccdc88b Ccdc91 Cckar Ccl22 Ccnd1 Ccnd2 Ccnf Ccp110 Ccr2 Cd164l2 Cd247 Cd40 Cdc25b Cdc42 Cdc42ep4 Cdh13 Cdh15 Cdh2 Cdh20 Cdk10 Cdk17 Cdk2ap2 Cdkn1a Cdon
Cds2 Cebpa Cebpd Celf4 Celsr1 Celsr3 Cemip CEMP1 Cep135 Cep63 Cep85 Cep85l Cep97 Cerk Cers3 Cert1 Cgref1 Chd5 Chd7 Chdh Chl1 Chlsn Chmp2b Chrna6 Chrnb2
Chst3 Chtf8 Churc1 CHURC1-FNTB Cimap3 Cirbp Cisd2 Cisd3 Clba1 Clec16a Clec5a Clmn Clpb Clptm1l Cltc Cmklr1 Cmtm4 Cmya5 Cnih2 Cnksr3 Cnn1 Cnnm4 Cnot6l Cnst Cntnap2
Cog6 Col18a1 Col23a1 Col5a1 Col8a2 Colgalt1 Cops8 Cox8a Cped1 Cplx1 Cplx3 Cpne7 Cpsf4 Crcp Creb5 Cripto Crppa Crtc1 Crybb3 Csgalnact1 Csmd3 Csnk1d Csnk2a2 Cspg4 Ct55
Ctbp1 Ctif Ctnnd2 Cxcl14 CXORF38 CXORF40A Cyb561a3 Cyb561d2 Cyb5r3 Cygb Cyld Cyp19a1 CYP2C8 D630045J12Rik Dazap1 Dbndd1 Dcaf1 Dcaf7 DCANP1 Dcdc5 Dclk1 Dcp2 Dctn4 Dcun1d3 Dcx
Ddhd1 Ddn Ddr1 Ddx42 Ddx6 Dennd2c Dennd5b Des Dgkg Dhdds Dio2 Dlg4 Dlst Dlx1 Dmbx1 Dmd Dmp1 Dmrta2 Dmtn Dnai4 Dnajb12 Dnajc16 Dnajc27 Dnajc5 Dnal1
Dnali1 Dnmt3a Dnph1 Dock8 Dok4 Dok6 Dph6 Dpp4 Dpy19l1 Dpyd Dqx1 Dram1 Dstyk Dtl DUSP13 Dusp16 Dusp26 Dusp3 Dusp9 Dvl1 Dynll2 Dynlt5 Rho Ece1 Eci2
Edar Edn2 Ednrb Eeig2 Efhc1 Efna3 Efna5 Efnb1 Efr3b Eftud2 Egr1 Egr2 Egr4 Ehbp1l1 Ehf Eif4a1 Eif4ebp2 Eif5a2 Elac1 Elavl1 Elavl3 Elf4 Elmod2 Elovl5 Emc1
Eme1 Eml2 Eml4 Emp2 Emx2 En2 Engase Enho Entpd1 Entpd6 Eny2 Eogt Epas1 Epb41l1 Epb41l5 Epc1 Epg5 Epha10 Epop Erbb2 Erc1 Erc2 Ercc6 Ereg Erg
Erich3 Erp44 Esm1 Espnl Ets1 Etv6 Evl Exoc5 Eya3 F11 Fads6 Fam107b Fam110b Fam114a1 Fam117b Fam131a Fam131b Fam135b Fam149b Fam163a Fam167a Fam20b Fam20c Fam217b Fam221b
Fam228a Fam47e Fam78a Far1 Fars2 Fbxl12 Fbxl15 Fbxl18 Fbxo24 Fbxo31 Fbxo32 Fbxo46 Fbxo9 Fchsd1 Fchsd2 Fech Fen1 Ferry3 Ffar4 Fgd1 Fgd3 Fgf1 Fgf12 Fgf7 Fgf8
Fgfbp1 Fgfr3 Fgfr4 Fhip2b Fignl2 Fkbp8 Flrt2 Flvcr1 Fmn1 Fmnl1 Fmnl3 Fmod Fnbp1 Fntb Foxa2 Foxe3 Foxf1 Foxk2 Foxl1 Foxl2 Foxo4 Foxp4 Foxred2 Frem2 Frmd4a
Fuca1 FUT10 Fut8 Fut9 Rufy3 Fzd1 Fzr1 G3bp2 Gab2 Gabarapl1 Gabra1 Gabrg2 Galc Galnt16 Galnt4 Galr1 Gar1 Garem2 Garin1b Gatad2b Gbp2b Gbp3 Gcc1 Gdf11 Gdnf
Gdpd2 Gdpd5 Gemin7 Gga1 Gigyf1 Git2 Gjc1 Glb1 Gle1 Glg1 Glyr1 Gna12 Gnb2 Gnb5 Gne Gnl1 Gns Gosr2 Gp1ba Gp5 Gpam Gpatch3 Gpd1 Gpd2 Gpr107
Gpr12 Gpr153 Gpr173 Gpr26 Gpr37l1 Gpr45 Gpr68 Gpr85 Gpx8 Grap2 Gria1 Grid2ip Grip2 Grk3 Gse1 Gsg1l Gtpbp1 Gtpbp10 Gsr Gxylt1 H13 H1f0 H6pd Hapln4 Hbp1
Hcn3 Hcn4 Hdac4 Hdlbp Heca Heg1 Hic2 Hif1an Hip1 Hipk3 Hmg20a Hmga1 Hmgn3 Hnf1a Hnrnpk Homer2 Hook3 Hoxa7 Hoxb13 Hpcal4 Hps5 Hpse2 Hr Hs2st1 Hs6st1
Hspa12a Hspb2 Hspg2 Htr3a Hunk Hyou1 Icmt Icosl Ido2 Ifitm10 Igf1r Igf2 Igf2bp1 Igf2bp2 Igsf11 Igsf3 Igsf9b Ikbkg Ikzf1 Il11ra1 Il17ra Il1rap Il31ra Il36rn Inf2
Inhbb Insr Insyn2a Ip6k2 Ipcef1 Ipo11 Ipo9 Iqce Iqsec2 Irf2bp2 Irf6 Irs2 Isy1 Itfg2 Itga10 Itga11 Itk Itpk1 Itpkb Jade1 Jade3 Jakmip3 Jaml Jmjd8 Jph2
Kat5 Katnb1 Kazn Kbtbd13 Kcna1 Kcna6 Kcna7 Kcnc1 Kcnj10 Kcnj12 Kcnj13 Kcnj16 KCNJ18 Kcnj9 Kcnk10 Kcnma1 Kcnq2 Kcnq3 Kcnq4 Kcnq5 Kctd10 Kctd11 Kctd3 Kdm2a Kdm3b
Kdr Khnyn KIAA1147 KIAA1211 KIAA1522 Kif13b Kif1b Kif24 Kif3b Kirrel2 Kit Klf12 Klf13 Klf8 Klf9 Klhdc3 Klhdc4 Klhdc7a Klhl18 Klhl21 Klhl25 Klhl31 Klhl5 Klk9 Klkb1
Kmt2a Kmt2d Kmt5c Kpna6 Kremen1 Krt80 KRTAP10-7 Krtap3-3 Lama3 Lamc1 Lamp1 Lclat1 Ldb1 Ldb3 Ldlrad2 Ldlrad3 Ldlrad4 Leng8 Lep Letm1 Lgi3 Lhfpl3 Lhx1 Lif LILRA4
Lima1 Limk2 Lin54 Lipg Litaf Lmln Lmtk2 Lmx1b Lonrf2 Loxl4 Lpar4 Lpgat1 Lpin3 Lpl Lpp Lratd1 Lratd2 Lrch4 Lrit3 Lrp6 Lrpap1 Lrrc20 Lrrc8e Lrrfip1 Lsm2
Lsmem1 Lss Ltbp4 Lynx1 Lysmd1 Lzts1 Lzts3 Mafb Mafg Magi2 Mal Mal2 Maml1 Maml3 Man1a2 Map10 Map1lc3a Map3k11 Map3k13 Map3k14 Map3k21 Map3k9 Map6d1 Mapk10 Mapk8ip3
Mapre3 Marchf4 Marchf8 Mark1 Mark3 Marveld1 Matcap1 Matn1 Maz Mb Mbd4 Mc1r Mdga1 Mdga2 Mecp2 Med10 Med11 Med15 Med17 Med26 Megf10 Megf11 Megf6 Megf9 Meltf
Metap2 Mettl1 Mex3a Mfhas1 Mfn1 Mfrp Mgat5b Mib1 Mical3 Micos10 Miga1 Mipol1 Mknk2 Mlana Mlec Mlh3 Mlkl Mllt6 Mlx Mmp17 Mmp28 Mn1 Mob1b Mpdu1 Mpped2
Mr1 MRFAP1L1 Mrpl12 Mrpl44 Mrps10 Mrps18a Mrps6 Mrto4 Msantd4 Msi1 Mthfd2l Mtmr2 Mtmr6 Mturn Mtus2 Muc13 Mvd Mxd3 Mybpc3 Mycbp2 Myo18a Myo1d Myo1f Myo3b Myo5b
Myod1 Myom3 Mysm1 N4bp1 N4bp2l2 Naa40 Nacc1 Nalf1 Nap1l1 Nat9 Nav2 Nbea Ncbp3 Nck2 Nckap1l Nckap5 Ncmap Ncoa3 Ncoa6 Ndc1 Ndst3 Ndufs2 Nebl Nectin4 Nek11
Net1 Nexmif Nfasc Nfe2l1 Nfib Nfkbib Nfrkb Nfyb Ngef Nhlrc3 Nhs Nipa1 Nipal2 Nipsnap1 Nkd1 Nkpd1 Nkx2-5 Nlgn2 Nlgn3 Nmnat2 Nnat Nodal Nom1 Nono Nop58
Npas4 Nploc4 Nr0b2 Nr1i2 Nr3c1 Tec Nrarp Nrcam Nrep Nrm Nsd1 Nsd2 Nsg2 Nsmf Nt5dc3 Ntn1 Ntrk2 Nuak1 Nubp2 Nucb1 Nudt16 Nudt19 Nudt3 Nufip2 Nup88
Nupr1 Nus1 Nutf2 Nxt2 Nynrin Oaf Oc90 Ociad1 Odad3 Ogfod2 Olfml2a Olig2 Onecut2 Opa3 Opalin Opcml Opn5 Ormdl3 Osbp2 Osbpl2 Osbpl5 Osbpl6 Osbpl7 Osgin1 Otud3
Otud5 Otud7b Oxnad1 P2rx4 P3h3 Pabir2 Pacs2 Padi1 Padi2 Pafah1b2 Pakap Palm Papln Parp10 Parp8 Parvg Pax3 Pax5 Pax7 Pcdh1 Pcdh11x PCDH11Y Pcdh17 Pcdh7 Pcgf5
Pcmtd1 Pcsk7 Pde11a Pde4d Pde4dip Pdgfb Pdgfra Pdgfrb Pdilt Pdk3 Pdpk1 Pdxdc1 Pdyn Pdzd2 Pea15a Peak1 Pecam1 Peds1 Peli3 Pex5 Pgp Pgr Phactr4 Phf21a Phf21b
Phka1 Phkb Phlpp2 Phospho1 Pias3 Pias4 Pigr Pigt Pigv Pik3c2b Pik3ip1 Pik3r1 Pik3r2 Pip4k2b Pitpna Pitpnb Pitx1 Piwil1 Pkdcc Pklr Pkp1 Pla2g4e Plag1 Plat Plcd3
Plcxd3 Plekha6 Plekhg7-ps1 Plekhm2 Plp1 Plxna1 Plxna4 Plxnc1 Pm20d1 Poc1a POC1B-GALNT4 Poc5 Polr2c Polr2d Polr2f Polr3h Pom121 POM121C Pou2f3 Pou3f4 Pou4f1 Pou6f1 Ppara Ppard Ppargc1b
Ppil1 Ppm1a Ppm1f Ppm1h Ppm1m Ppp1r13b Ppp1r16b Ppp1r3b Ppp1r3d Ppp1r9a Ppp2r1a Ppp2r5c Ppp3r2 Prcd Prdm16 Prickle4 Prima1 Prkab1 Prkag3 Prkrip1 Prlr Procr Pros1 Proser1 Prr13
Prr29 Prrt2 Prss27 Prss53 Psapl1 Psd3 Psd4 Psma2 Psmb11 Psme3ip1 Ptgdr Ptgfrn Ptgir Ptgr3 Ptgs1 Ptp4a2 Ptpdc1 Ptpn1 Ptpn11 Ptpn21 Ptpn5 Ptpn7 Ptprb Ptprc Ptprt
Pura Purb Pus3 Pwwp2a Pxn Tns1 Qki R3hdm2 Rab11a Rab11fip2 Rab2b Rab31 Rab3d Rab5a Rab8b Rab9b Racgap1 Rad18 Rad23b Rad51ap1 Rai2 Rala Ralb Ralgps1 Ramp1
Rap1gap Rap1gap2 Rapgef3 Raph1 Rara Rarg Rasal2 Rasgrp4 Rasl10b Rassf10 Rassf2 Rassf6 Rassf8 Rbbp9 Rbm20 Rbm33 Rbm5 Rbpms2 Rc3h1 Rcan1 Rcc2 Rdh10 Reep1 Relb Retreg3
Rfk Rfx5 Rgma Rhobtb2 Rhobtb3 Rhou Rimbp2 Rims3 Rims4 Rin1 Rint1 Rit1 Rmnd5a Rnd2 Rnf144a Rnf169 Rnf2 Rnf222 Rnf39 Rnf4 Rora Rorb Rpa1 Rpf1 Rpp25
Rprd2 RPS10-NUDT3 Rps6ka2 Rps6ka4 Rps6kc1 Rragd Rras Rrbp1 Rreb1 Rrm2b Rrp15 Rspo1 Rspo2 Rtcb Rtl6 Rubcn Rxrb Sack1h SAGE1 Samd12 Samd4 Samhd1 Sap30bp Sap30l Sapcd2
Saxo6 Sbf2 Sbk1 Sc5d Scaf11 Scai Scamp1 Scn2a Scnm1 Scpep1 Scube1 Scube3 Sec14l3 Sec23ip Sel1l Selenoi Selenom Sema3g Sema4f Septin3 Septin8 Serac1 Serf2 Serinc5 SERPINA3
Set Setbp1 Setd1a Setd4 Setd5 Sez6 Sez6l Sf3a1 Sft2d1 Sft2d2 Sftpc Sfxn3 Sfxn5 Sgcb Sgms2 Sgsh Sh2d5 Sh3bgrl2 Sh3bp2 Sh3pxd2a Sh3tc2 Shank2 Shc1 Shc2 Shc3
Shisa6 Shisa9 Shisal2b Shoc2 Sidt2 Sik2 Sin3a Sin3b Sipa1l3 Slc10a4 Slc11a2 Slc13a2 Slc16a10 Slc16a3 Slc16a7 Slc18b1 Slc1a1 Slc1a4 Slc23a1 Slc24a4 Slc25a10 Gda Slc25a19 Slc25a26 Slc25a27
Slc25a29 Slc25a30 Slc25a39 Slc25a42 Slc25a43 Slc29a2 SLC2A14 Slc2a3 Slc2a4 Slc2a6 Slc30a2 Slc35b4 Slc35e1 Slc36a1 Slc37a1 Slc37a2 Slc38a1 Slc38a2 Slc38a9 Slc39a14 Slc44a1 Slc4a4 Slc5a3 Slc6a4 Slc6a7
Slc6a8 Slc8a1 Slc8a2 Slc9a5 Slc9a8 Slco2a1 Slco3a1 Slfn5 Slitrk4 Slk Slmap Sltm Smad5 Smarca4 Smarcc2 Smarcd1 Smarcd2 Smarce1 Smdt1 Smg9 Smim12 Smoc1 Smpd3 Smpdl3a Snn
Snrnp25 Snrnp48 Snrpb2 Snx1 Snx13 Snx27 Snx29 Snx33 Sorbs1 Sorbs3 Sorl1 Sort1 Sox4 Sp7 Sparc Spata6l Spcs3 Speg Spib Spns2 Sppl3 Spred1 Spred2 Spry1 Sptlc2
Sptssb Spty2d1 Srl Srpra Srpx2 Srsf1 Ssc5d Ssh2 Sstr1 Sstr5 St14 St3gal1 St3gal4 St6galnac5 St7l St8sia1 Stac Stac3 Stard7 Stard8 Stat3 Stc2 Steap3 Stimate Stk16
Stk35 Stk4 Stoml2 Ston1 Strn Stum Stx1a Stx1b Stx3 Stxbp5 Suds3 Sufu Sult4a1 Supt3 Susd1 Susd3 Susd4 Syf2 Syk Synpo Synpo2 Synrg Sypl1 Sypl2 Syt15
Syt2 Syt7 Syt9 Tacc1 Tacr1 Tafa5 Tamalin Tanc2 Tango6 Taok2 Tap1 Tatdn2 Tbc1d10a Tbc1d13 Tbc1d14 Tbc1d22b Tbc1d24 Tbc1d2b Tbc1d4 Tbc1d5 Tbl1xr1 Tbx3 Tcn2 Tfap4 Tfdp2
Tfrc Tgfb2 Thap3 Thra Thrb Thumpd1 Timm13 Tjp2 Tk2 Tkfc Tlcd3b Tlcd5 Tle3 Tlk1 TLX1NB Tmbim6 Tmc7 Tmcc2 Tmeff2 Tmem107 Tmem120b Tmem127 Tmem130 TMEM133 Tmem151b
Tmem164 Tmem182 Tmem184b Tmem201 Tmem240 Tmem250 Tmem268 Tmem44 Tmem50a Tmem80 Tmem86a Tmem8b Tmtc1 Tnf Tnfaip3 Tnip2 Tnpo2 Tnrc6b Tns3 Tob2 Tom1 Tom1l2 Tomm40l Tor1b Tox4
TP63 Tpcn1 Tradd Traf3 Traf4 Trak1 Tram2 Trem2 Trib2 Trim10 Trim35 Trim54 Trim66 Trim67 Trim8 Trim9 Trip13 Triqk Trmt61a Trp53inp2 Trp53rkb Trpc4ap Trpm5 Trpm8 Trpv1
Tsc1 Tspan11 Tspan14 Tspan17 Tspan3 Tspan33 Tspan5 Tspyl4 Ttbk1 Ttll2 Tub Tubb4b Tvp23b TVP23C Twf1 Txndc17 Txnip Txnl4a Uba6 Ubash3a Ube2h Ube2o Ube2r2 Ube2w Ube2z
Ubl4a Ubn1 Ubr7 Ubtd1 Ubtf Uck1 Uggt1 Uhmk1 Ulk2 Unc45a Urm1 Ush2a Usp12 Usp13 Usp2 Usp28 Usp31 Usp35 Usp46 Vamp1 Vapa Vars1 Vash1 Vav2 Vcan
Vcf1 Vegfa Vgll3 Vps13c Vps4b Vps53 Vwa1 Wdr1 Wdr45b Wdr48 Wdr73 Wee1 Wipf3 Wiz Wnt7b Wscd1 Wwtr1 Xpa Xpo1 Xpo5 Xpo7 Xrcc5 Xrn1 Xrra1 Xylt1
Xylt2 Ypel2 Zbtb45 Zbtb46 Zbtb47 Zbtb7b Zbtb7c Zc3h12a Zc3h12b Zc3h7b Zcchc8 Zdhhc21 Zdhhc23 Zdhhc3 Zdhhc8 Zdhhc9 Zeb2 Zer1 Zfand1 Zfp219 Zfp346 Zfp365 Zfp407 Zfp428 Zfp507
Zfp518b Zfp592 Zfp609 Zfp618 Zfp629 Zfp664 Zfp689 Zfp704 Zfp786 Zfp821 Zhx2 Zhx3 Zic4 Zkscan1 Zkscan2 Zmat3 Zmiz1 Zmiz2 Zmym3 ZNF189 ZNF275 ZNF286B ZNF3 ZNF395 ZNF483
ZNF576 ZNF777 ZNF831 Zranb1 Zswim4 Zxdc Zzef1

Set: mmu-miR-5046
